PMC11033433__F7
Homo sapiens, Harmonizome dataset PFOCR Pathway Figure Associations 2024

Non-coding RNAs involved in the regulation of radiation tolerance in cervical cancer (A) the relationship between lncRNAs and radiotherapy resistance in cervical cancer (Pathway Figure Optical Character Recognition, )

Study: PMC11033433
Link: https://pfocr.wikipathways.org/figures/PMC11033433__F7.html
Set type: pathway
Association: protein-pathway associations extracted from figures in published literature
Measurement: association by literature curation

Genes (15):
- HOXB7 (homeobox B7)
- ELAVL1 (ELAV like RNA binding protein 1)
- RAD51 (RAD51 recombinase)
- YY1 (YY1 transcription factor)
- PTEN (phosphatase and tensin homolog)
- STYX (serine/threonine/tyrosine interacting protein)
- CRKL (CRK like proto-oncogene, adaptor protein)
- METTL3 (methyltransferase 3, N6-adenosine-methyltransferase complex catalytic subunit)
- RRM2 (ribonucleotide reductase regulatory subunit M2)
- CXCL1 (C-X-C motif chemokine ligand 1)
- CDK6 (cyclin dependent kinase 6)
- YTHDF2 (YTH N6-methyladenosine RNA binding protein F2)
- MTOR (mechanistic target of rapamycin kinase)
- CDKN1A (cyclin dependent kinase inhibitor 1A)
- CCND1 (cyclin D1)
